regulation of actomyosin structure organization
Homo sapiens, Harmonizome dataset GO Biological Process Annotations 2025

Link: http://amigo.geneontology.org/amigo/term/GO:0110020
Set type: biological process
Association: gene-biological process associations from curated gene annotations
Measurement: association by literature curation

Genes (14):
RNASE1 PTGER4 ROCK1 SYNPO SLC9A1 FHOD1 ALMS1 CDC42 ROCK2 WAS AKAP13 TSC1 ASAP3 ACTG1
